mesalazine
Homo sapiens, DrugCentral

Targets (5):
- ALOX5 (arachidonate 5-lipoxygenase): inhibitor; mechanism of action; enzyme
- PPARG (peroxisome proliferator activated receptor gamma): agonist; mechanism of action; nuclear hormone receptor
- PTGS1 (prostaglandin-endoperoxide synthase 1): inhibitor; mechanism of action; enzyme
- PTGS2 (prostaglandin-endoperoxide synthase 2): inhibitor; mechanism of action; pIC50 5.12; enzyme
- TNF (tumor necrosis factor): pIC50 4.7; cytokine
